Organism: Homo sapiens
Source: miEAA, miRTarBase mature

microRNAs (1):
hsa-miR-185-5p

microRNA set: GOLGA2P5
